# Hemihypsarrhythmia

Organism: Homo sapiens
Source: Human Phenotype Ontology gene annotations

Hypsarrhythmia occurring in one hemisphere.

Genes with this phenotype in their diseases (3):
- PIK3CA (phosphatidylinositol-4,5-bisphosphate 3-kinase catalytic subunit alpha): Hemimegalencephaly (ORPHA:99802, frequent)
- AKT3 (AKT serine/threonine kinase 3): Hemimegalencephaly (ORPHA:99802, frequent)
- MTOR (mechanistic target of rapamycin kinase): Hemimegalencephaly (ORPHA:99802, frequent)

Identifier: HP:0011215
Parent terms: is a EEG with focal epileptiform discharges
